Retinoid cycle disease events
Homo sapiens, Harmonizome dataset Reactome Pathways 2024

Link: https://reactome.org/PathwayBrowser/#/R-HSA-2453864
Set type: pathway
Association: protein-pathway associations from curated pathways
Measurement: association by literature curation

Genes (13):
- ABCA4 (ATP binding cassette subfamily A member 4)
- LRAT (lecithin retinol acyltransferase)
- NAPEPLD (N-acyl phosphatidylethanolamine phospholipase D)
- OPN1LW (opsin 1, long wave sensitive)
- OPN1MW (opsin 1, medium wave sensitive)
- OPN1SW (opsin 1, short wave sensitive)
- RBP1 (retinol binding protein 1)
- RBP4 (retinol binding protein 4)
- RDH12 (retinol dehydrogenase 12)
- RDH5 (retinol dehydrogenase 5)
- RLBP1 (retinaldehyde binding protein 1)
- STRA6 (signaling receptor and transporter of retinol STRA6)
- TTR (transthyretin)
